Disease: hyperprolinemia
Species: Rattus norvegicus
Database: Rat Genome Database disease ontology annotations
Description: An amno acid metabolic disorder that is characterized by the excess of proline in the blood.
Identifier: DOID:0080541
Synonyms: hyperprolinemias; prolinemia; prolinuria; pyrroline carboxylate dehydrogenase deficiency
Parent terms: is a amino acid metabolic disorder
Child terms with annotated genes: hyperprolinemia type 1 (1); hyperprolinemia type 2 (1)
Evidence codes: ISO sequence orthology

Genes annotated directly (1):
- Nadk2 (NAD kinase 2, mitochondrial): ISO from ClinVar PMID:25741868

Further genes annotated to more specific terms (2):
Aldh4a1, Prodh1
